spindle pole body
Candida tropicalis MYA-3404, Gene Ontology annotations

The microtubule organizing center in fungi; functionally homologous to the animal cell centrosome.

Identifier: GO:0005816
Synonyms: SPB
Parent terms: is a microtubule organizing center
Child terms with annotated genes: mitotic spindle pole body (1)
Aspect: cellular component
Evidence codes: IEA electronic annotation

Genes annotated directly: located in, IEA (8):
USO5, DBF2, KAR3, CDC14, CDC5, TUB2, TEM1, KIP1
